Transcription factor: ZNF319 (zinc finger protein 319)
Species: Homo sapiens
Database: ChEA3 tissue library, hematopoietic
Content: genes co-expressed with the factor in samples of this tissue

Co-expressed genes (300):
MFRP, LINC03041, TRBV12-1, ATP6V0E1P3, CTB-152G17.5, RP11-548B3.3, AC108938.3, TRGV1, RP11-541E12.1, ALG1L12P, CTD-2224J9.7, CTC-260E6.7, SEBOX, RP11-740D6.3, TRGV7, MTCO1P15, RP11-434H6.2, TRBV11-1, ZBED3, RAB7A, ANP32A, FAM3C2P, TAF15, SRM, PPDPF,
OR7E108P, SPATA45, NFIC, YBX1P1, NUTM2E, MAPKAP1, B3GNT9, RP11-321N4.5, APEX1, TMPPE, HNRNPUL2-BSCL2, CAPNS1, VAC14, MARK3P1, MGRN1, KCNA3, CTD-2008P7.6, MTCO1P2, GSK3A, SRCAP, POLR2A, RP11-576N17.2, RP11-424C20.2, HCFC1, FBXL14,
RNGTTP1, POM121, ERP29, AC090094.1, ATXN2L, TRIM17, RP11-302M6.4, REPIN1, TRIM14, MTRNR2L12, CNOT3, SDK2, MT-ND4L, TPP1, ZNF488, AREG, RP11-603J24.9, P2RY8, PRR12, ARHGAP35, NACC1, ZNF609, CD38, NME4, CTD-2370N5.3,
BHLHE40, MTRNR2L10, MYADM, MTRNR2L8, YBX1, SLC12A5, XRCC1, SERPINB8, MARK2, HNRNPUL1, DLG4, RLN3, CCDC92, F8A3, KRABD3, IGLL1, CIDEB, PTPN18, MTRNR2L1, CBX8, MTRNR2L6, CPSF7, RPL23AP92, PATL1, CHST11,
RP11-255A11.4, TCF20, ERLIN1, RNASE2, RUNX1, SELENON, ZFP36, MEF2D, POM121C, CCDC188, HMGA1, RP4-576H24.2, AC021106.1, RP11-365F18.6, LASP1, AHCYL1, RP11-274B21.1, MAX, ARID1A, HNRNPUL2, ACVR1B, SIK1, WDTC1, CREB3L2, VN1R42P,
CYP4F33P, ZSWIM9, ATP6V0C, C19orf84, RASD1, TPM3P1, MTRNR2L11, IL17RA, FGFRL1, EIF4H, N4BP3, TNFRSF1A, PBX2, COX6B1P5, CRTAP, SNX12, NAALADL1, PORCN, NCKAP1L, VAMP2, ADM5, HNRNPA2B1, IGHD3-10, SRRM2, HASPIN,
SCAF4, SMARCC1, RP11-330H6.5, TP53I11, CANX, PACS1, KMT2D, HOXC4, MSN, ATP1A1, RPL31P60, OR52P1, CTD-2207O23.3, GATAD2B, HNRNPA3, CXCR4, TFDP1, CBFA2T3, SP1, CCNI, SYNGAP1, GOLGA8Q, NCOR2, FBRSL1, MLEC,
OR6Q1, ZNF865, RP11-57A24.2, TRIOBP, RTP5, GATAD2A, APLP2, NUCLEOLIN, CREG1, MRTFA, DPPA2P4, MYB, TMEM164, SSH3, MT-ND6, AL365273.1, MAP2K7, RP11-309L24.4, FOXN3, ATXN7, CSF1R, TMEM238, GNB1, TREML5P, F8A1,
MED12, RP11-468E2.2, DYNLL2, FAM86B1, HSPE1P18, YWHAG, MBD6, LARP1, AC006116.22, NECTIN1, THRA, EWSR1, NPHP4, MAPKAPK2, HNRNPH3, YLPM1, CFAP141, SPN, HNRNPAB, GORASP2, CCDC6, NSD1, ITGB1P1, ATN1, ARF3,
HNRNPM, SRF, NUDT8, UBA1, CTDNEP1, CHD3, SEC16A, SAFB, KRT8P46, ZNF219, SF3A1, FBLN5, H4C5, EIF2S3B, RP5-874C20.6, PROK2, AK2, TPM3, SH3KBP1, HUWE1, PPP6R1, SERBP1, SIRPB2, PRRC2A, SMC1A,
PIAS4, GIT1, PDE4B, ODC1, RP11-84C10.1, GNAI2, TRBV7-3, AL109927.1, MATCAP1, PER1, NUP210, GTF2I, KDM5C, ATP5MFP6, AFF1, H2AC16, UBE2D3, GSK3B, R3HDM1, GANAB, SCMH1, CAMTA2, ZMIZ1, SRSF5, C6orf47,
FAM174C, RUSF1, PNKD, PSME3, MTATP6P1, ATP13A1, EIF3A, TP53, DEK, IFT70A, TET3, ALDH4A1, PRPF8, TRBV7-9, ESYT2, CDKN1B, DVL3, SERTAD2, MVB12B, TREML2, KHDRBS1, RING1, CSDE1, RPL22, HNRNPD
